CLIC3 (Homo sapiens): relations recorded in curated interaction databases

CLIC3 interacts with AGBL3 (BioGRID) [PMID 33961781]; AGPAT1 (BioGRID) [PMID 33961781]; AGR2 (IntAct/BioGRID) [PMID 30575818, 32296183]; ALX1 (IntAct/BioGRID) [PMID 32296183]; ANKRD23 (IntAct/BioGRID) [PMID 32296183]; ANKRD55 (IntAct/BioGRID) [PMID 32296183]; APP (BioGRID) [PMID 21832049]; AURKB (BIND) [PMID 12520008]; C18orf21 (BioGRID) [PMID 33961781]; CCR1 (BioGRID) [PMID 33961781]; CIMIP2B (IntAct/BioGRID) [PMID 32296183]; CNOT4 (BioGRID) [PMID 33961781]; DDAH1 (BioGRID) [PMID 35831314]; DDIT4L (IntAct/BioGRID) [PMID 32296183]; DNM1 (HPRD) [PMID 11563969]; EFHC2 (IntAct/BioGRID) [PMID 25416956, 31515488]; ESR1 (BioGRID) [PMID 23403292]; FKBP5 (BioGRID) [PMID 33961781]; FNDC5 (BioGRID) [PMID 33961781]; GDI2 (BioGRID) [PMID 26344197]; GLYR1 (IntAct/BioGRID) [PMID 32296183]; GOT1 (BioGRID) [PMID 33961781]; HADH (BioGRID) [PMID 26344197]; HOXB1 (BIND) [PMID 12520008]; IL1A (BioGRID) [PMID 33961781].
CLIC3 interacts with INCA1 (IntAct/BioGRID) [PMID 32296183]; KATNBL1 (IntAct/BioGRID) [PMID 32296183]; KRT85 (IntAct/BioGRID) [PMID 32296183]; KRTAP13-3 (IntAct/BioGRID) [PMID 32296183]; LELP1 (IntAct/BioGRID) [PMID 32296183]; MAPK15 (BioGRID/HPRD) [PMID 9880541]; MBD3L1 (IntAct/BioGRID) [PMID 32296183]; MBNL1 (BioGRID) [PMID 33961781]; MECOM (IntAct/BioGRID) [PMID 32296183]; MIA2 (BioGRID) [PMID 33961781]; MIA3 (IntAct/BioGRID) [PMID 32296183]; MSX2 (IntAct/BioGRID) [PMID 32296183]; PAN2 (BioGRID) [PMID 33961781]; PAN3 (BioGRID) [PMID 33961781]; PBX1 (BIND) [PMID 12520008]; PCDH12 (IntAct/BioGRID) [PMID 28514442, 33961781]; PCNA (BIND) [PMID 12520008]; PDX1 (BIND) [PMID 12520008]; POT1 (IntAct/BioGRID) [PMID 21044950]; POU2AF2 (BioGRID) [PMID 33961781]; POU2F1 (BIND) [PMID 12520008]; PROSER2 (IntAct/BioGRID) [PMID 32296183, 33961781]; RFX1 (BioGRID) [PMID 33961781]; SARAF (BioGRID) [PMID 33961781]; SCML4 (IntAct/BioGRID) [PMID 32296183].
CLIC3 interacts with SEPHS2 (BioGRID) [PMID 26344197]; SPINDOC (BioGRID) [PMID 33961781]; SPMIP4 (IntAct/BioGRID) [PMID 32296183]; SPMIP6 (IntAct/BioGRID) [PMID 32296183]; SSUH2 (BioGRID) [PMID 33961781]; STMN3 (IntAct/BioGRID) [PMID 32296183]; STX17 (BioGRID) [PMID 33961781]; TAGLN2 (BioGRID) [PMID 26344197]; TBC1D3 (BioGRID) [PMID 32296183]; TBC1D3C (BioGRID) [PMID 32296183]; TBC1D3F (IntAct) [PMID 32296183]; TBC1D3K (BioGRID) [PMID 32296183]; TEPSIN (IntAct/BioGRID) [PMID 32296183]; TLE5 (IntAct/BioGRID) [PMID 32296183]; UBE2R2 (BioGRID) [PMID 33961781]; VPS4A (IntAct/BioGRID) [PMID 32296183]; ZBTB42 (IntAct/BioGRID) [PMID 32296183]; ZC2HC1C (IntAct/BioGRID) [PMID 32296183]; ZNF620 (IntAct/BioGRID) [PMID 32296183].